VAX2 (ventral anterior homeobox 2)
Homo sapiens, ChEA3 tissue library, urinary

Content: genes co-expressed with the factor in samples of this tissue

Co-expressed genes (300):
C19orf81, RPS2, NAA10, CALY, MRPL12, NKX2-5, CRYGD, NPAS1, MRPL37, SPDYC, CDC25A, POLA2, HOXD13, SPINK2, NT5C3B, ZNF768, CDX2, LAGE3, RPL23AP94, RPRML, YDJC, PITX3, RPA2, RPS17, COPS3,
CDC45, FKBPL, EIF4EBP1, PUSL1, RAC3, UBL7, LBX1, MRPS34, NEUROG2, RNASEH2A, RPL8, OR2B6, MLST8, NKX2-8, DEAF1, DLX4, CKB, RFC2, TIMM17B, SNRPA, GBX1, JMJD4, RPSA, PPCDC, PSMG3,
SMOC1, TCOF1, UBE2S, BARHL2, TRAP1, RNF40, CDT1, WNT10B, NHP2, HDHD5, PPAN, DPYSL5, PARP1, DHFR, SNRPB, GATA4, BRSK2, NME1, DIRAS1, RNF187, C1QBP, PEF1, RPL36, NABP2, RDM1,
UBE2M, HIRIP3, AC007325.4, RPS2P55, C9orf40, FEN1, MTFP1, PDXP, RP11-251G23.2, TEDC2, PKMYT1, APRT, EIF3I, YARS1, MPP2, DLX2, IMPDH2, ELP5, RPL27, CSPG5, UCN, CFAP119, NPM3, GLO1, PRMT5,
BIRC5, DNAAF3, SAAL1, RPL36A, MIF, SNCB, FBLL1, CERS1, DADB-110M10.7, XXBAC-BPG32J3.19, URAD, DRG1, CCT7, ZNF689, ALKAL1, SSRP1, FARSA, MPI, TMEM161A, MRM3, SNAP47, HDDC3, HAPLN2, ARHGDIG, CCDC140,
HEY1, MCM7, DDX49, EN2, PRR22, ASNSP1, ADISSP, GRK6, FBL, POLR3H, MCM2, PYCR1, HPRT1, INTS14, LSM4, UBE2O, POLD2, PES1, SYT3, RFC5, MYBL2, REEP2, FZD9, FOXG1, TEX36,
GLA, C18ORF21, HAUS7, USP39, THAP7, COMTD1, HROB, NOC4L, CIMAP1D, OXLD1, PRRT4, SENP3, NDUFB10, TIPIN, ART5, NDUFB11, PAM16, DCTPP1, CILP2, LAS1L, TMEM198, GINS2, RRM1, SFXN4, TMUB1,
EXO1, GEMIN4, EPOP, NKRF, HAND1, PAXX, RPS10, DLX1, GEMIN7, EMD, DHX30, NKX3-2, SP9, KRTAP19-1, ABT1, MKS1, SAC3D1, RANBP1, CHAF1A, ATAD3A, PHGDH, MCM6, POP7, RCC1, PPA1,
GMNN, LHX2, MTHFD1, TRAIP, BYSL, NUP133, XRCC6, EFTUD2, RPS4X, RRP7A, DARS2, RAD54L, TMEM106C, STOML2, FNDC10, NME4, BCRP7, CDC6, MESP1, GTF3C5, NME2, CCT4, KATNA1, ENTREP3, CA5BP1,
NVL, SNRPD3, ELOVL4, NCAPD3, ALX4, RP11-259G18.1, CCT3, C1orf35, RANGAP1, MRPL28, PSMC3IP, PCGF6, PREB, TAB1, SARS1, MZT2A, TIGD3, BOP1, RPL29, COQ3, POU4F1, MESP2, CKMT1B, PA2G4, PRR14,
NOP14, PRPF19, SLAIN1, HOXB9, GNAZ, B9D1, PPIH, RADX, TIMM8A, PELP1, ALYREF, CDPF1, CLPSL2, MDH2, KLHDC3, ATF4, RPL35, ZWINT, PCMT1, ASF1B, PGP, NOLC1, MCM10, CDC7, PPP1R8,
BARX1, RP11-536C10.19, WDR77, ESS2, FARSB, SRP68, RUVBL2, LDHC, SLC25A14, TAF5, NPPC, MCM3, NAXE, MAP6D1, RP11-452G18.2, NRGN, CDCA5, MDC1, HOXC13, DTL, CLPP, DSN1, MZT2B, AURKB, EIF5A
